Organism: Homo sapiens
Source: Enrichr library Rummagene signatures
Set type: gene sets mined from supplementary tables of open-access papers
Resource: https://rummagene.com/

Labelled down (302):
ABCA6, ABCA8, ACAT1, ADAM22, ADCY2, ADGRA2, ADH1A, ADH1B, ADH1C, ADPRM, AIF1, AKAP12, AKT2, AKT3, ALDH1A1, ANG, AOX1, APC, ARHGAP6, ARHGEF10, ARHGEF6, ARMC9, ARMCX1, ARMCX4, ASXL3,
ATP10D, ATP8B4, ATRNL1, AXL, B3GALT2, BAG2, BAMBI, BDH2, BEND5, BEX1, BEX2, BNIP2, BTD, C1S, C7, CACNB2, CALCRL, CALD1, CAV1, CAVIN1, CAVIN2, CCDC68, CCDC69, CD209, CD22,
CD302, CDH11, CEBPD, CELF2, CFH, CHD9, CHGB, CIRBP, CNN1, CNTLN, COL14A1, COL6A2, CPEB1, CPED1, CPQ, CPZ, CSDC2, CSGALNACT1, CYBRD1, CYP39A1, DCLK1, DCN, DCUN1D4, DDR2, DDX3X,
DENND2A, DHRS2, DMAC2L, DOCK10, DPT, DST, DUSP1, DZIP3, ECM2, EDNRA, EFEMP1, EHBP1, EMCN, EMILIN1, EMP3, EPS8, EZH1, FAS, FAXDC2, FERMT2, FHL1, FLRT2, FOS, FOXL2, FOXN3,
GALNT10, GATA4, GATM, GHR, GLT8D2, GNG11, GNG4, GPM6A, GPRASP1, GREM2, GRK5, GSDME, GSTM1, GSTM5, GYPC, HABP4, HAS1, HBB, HBD, HBP1, HIC1, HLF, HNMT, HOXD10, HS3ST1,
HSD11B1, HSD17B6, HSDL2, HTR2B, ID3, IDS, IGFBP4, IGFBP5, IGFBP6, IL6ST, ITM2A, ITPR1, JAM2, JUNB, KCNJ8, KIT, KLF2, KLF4, KLF9, KLHDC8A, LAMA2, LEFTY2, LEPR, LEPROT, LHFPL6,
LIMCH1, LRP1, LTBP4, LY75, LY75-CD302, LY96, MAF, MAGEH1, MAOA, MAOB, MAP3K5, MAPRE2, MAX, MCC, MECP2, MEF2C, MFAP4, MICOS10-NBL1, MON2, MPHOSPH8, MTMR11, MTUS1, MTUS2, MZF1, N4BP2L2,
NAP1L3, NAV3, NBL1, NDN, NDNF, NDRG2, NFASC, NFIB, NPY1R, NR2F1, NR2F2, NR3C2, NT5E, NUDT10, NUDT11, OGN, OLFML1, OMD, PBX3, PCDH9, PCIF1, PCSK5, PDGFD, PDGFRA, PDK4,
PDLIM3, PDS5B, PDZRN3, PEG3, PER1, PID1, PIGH, PJA2, PKD2, PLA2G1B, PLA2G5, PLCL1, PLCL2, PLN, PLSCR4, PLXNC1, PMP22, PON3, POU6F1, PPP1R12B, PPP4R4, PRKAR2B, PROCR, PRRX1, PSD3,
PTGIS, PURA, RAB8B, RADX, RALGAPA1, RARRES2, RBFOX2, RBMS3, RECK, RGS2, RHOBTB3, RNASE4, RNF146, RORA, RPL36A, SCN7A, SDC2, SFRP4, SLC2A14, SLC2A3, SLC4A3, SLC7A8, SLF2, SMARCA2, SNAI2,
SNCA, SNCAIP, SOBP, SORBS2, SPARCL1, SPOCK3, SRGN, SSBP2, ST13, ST13P4, ST13P5, STAR, STAT5B, STX7, SYNE1, SYNE3, TBC1D4, TBX3, TCEAL1, TCF21, TCF4, TFPI, THBD, THRA, TMEM255A,
TMX4, TNXA, TNXB, TPM1, TRIM23, TRIM34, TRO, TRPC1, TSC22D3, TSPAN4, TSPAN5, TSPAN8, TSPYL2, TTC12, UBE2B, UFSP2, VGLL3, VIM, VLDLR, VSTM4, WNT4, WTAP, ZBTB20, ZCCHC24, ZEB1,
ZFAND5, ZFPM2

Gene list: PMC6240943-13048 2018 467 MOESM2 ESM.xlsx-Sheet1-Additional File 2 Table S2 318 Down-Regulated Genes
Study: PMC6240943
